Inflammatory Myofibroblastic Tumor
Homo sapiens, DisGeNET, all sources

UMLS: C0334121
Class: Neoplastic Process

Score 0.3 or more (6):
- ALK (ALK receptor tyrosine kinase)
- RANBP2 (RAN binding protein 2)
- TPM3 (tropomyosin 3)
- CLTC (clathrin heavy chain)
- TPM4 (tropomyosin 4)
- CARS1 (cysteinyl-tRNA synthetase 1)

Score below 0.1, mostly text-mined (86):
- ACVRL1 (activin A receptor like type 1)
- ROS1 (ROS proto-oncogene 1, receptor tyrosine kinase)
- SLPI (secretory leukocyte peptidase inhibitor)
- NTRK3 (neurotrophic receptor tyrosine kinase 3)
- KIT (KIT proto-oncogene, receptor tyrosine kinase)
- TP53 (tumor protein p53)
- MDM2 (MDM2 proto-oncogene)
- SMUG1 (single-strand-selective monofunctional uracil-DNA glycosylase 1)
- EML4 (EMAP like 4)
- ACTB (actin beta)
- ATIC (5-aminoimidazole-4-carboxamide ribonucleotide formyltransferase/IMP cyclohydrolase)
- CDK4 (cyclin dependent kinase 4)
- DES (desmin)
- ETV6 (ETS variant transcription factor 6)
- IL1R1 (interleukin 1 receptor type 1)
- IL6 (interleukin 6)
- STAT6 (signal transducer and activator of transcription 6)
- COIL (coilin)
- TFG (trafficking from ER to golgi regulator)
- CD274 (CD274 molecule)
- BCOR (BCL6 corepressor)
- WDR48 (WD repeat domain 48)
- ATF1 (activating transcription factor 1)
- AZU1 (azurocidin 1)
- CCND1 (cyclin D1)
- BRAF (B-Raf proto-oncogene, serine/threonine kinase)
- TNFRSF8 (TNF receptor superfamily member 8)
- CD34 (CD34 molecule)
- CDKN2A (cyclin dependent kinase inhibitor 2A)
- CMD1B (cardiomyopathy, dilated 1B (autosomal dominant))
- CR2 (complement C3d receptor 2)
- CCN2 (cellular communication network factor 2)
- ACE (angiotensin I converting enzyme)
- DCTN1 (dynactin subunit 1)
- ERBB2 (erb-b2 receptor tyrosine kinase 2)
- ESR1 (estrogen receptor 1)
- EWSR1 (EWS RNA binding protein 1)
- FN1 (fibronectin 1)
- HDLBP (high density lipoprotein binding protein)
- HNRNPA1 (heterogeneous nuclear ribonucleoprotein A1)
- IGF1R (insulin like growth factor 1 receptor)
- IGFBP5 (insulin like growth factor binding protein 5)
- LAG3 (lymphocyte activating 3)
- MKI67 (marker of proliferation Ki-67)
- MT-CO2 (mitochondrially encoded cytochrome c oxidase II)
- NAB2 (NGFI-A binding protein 2)
- NHS (NHS actin remodeling regulator)
- NPM1 (nucleophosmin 1)
- NTRK1 (neurotrophic receptor tyrosine kinase 1)
- PDGFRA (platelet derived growth factor receptor alpha)
- PIK3CA (phosphatidylinositol-4,5-bisphosphate 3-kinase catalytic subunit alpha)
- PTGS2 (prostaglandin-endoperoxide synthase 2)
- RET (ret proto-oncogene)
- CCL2 (C-C motif chemokine ligand 2)
- SETMAR (SET and mariner transposase domain methyltransferase)
- SMARCA1 (SNF2 related chromatin remodeling ATPase 1)
- SMARCA4 (SWI/SNF related BAF chromatin remodeling complex subunit ATPase 4)
- SMARCB1 (SWI/SNF related BAF chromatin remodeling complex subunit B1)
- SMN1 (survival of motor neuron 1, telomeric)
- SMN2 (survival of motor neuron 2, centromeric)
- TFE3 (transcription factor binding to IGHM enhancer 3)
- TIMP3 (TIMP metallopeptidase inhibitor 3)
- NKX2-1 (NK2 homeobox 1)
- TNF (tumor necrosis factor)
- TNS1 (tensin 1)
- VIM (vimentin)
- WT1 (WT1 transcription factor)
- YWHAE (tyrosine 3-monooxygenase/tryptophan 5-monooxygenase activation protein epsilon)
- SLBP (stem-loop histone mRNA binding protein)
- HMGA2 (high mobility group AT-hook 2)
- TP63 (tumor protein p63)
- SQSTM1 (sequestosome 1)
- USP6 (ubiquitin specific peptidase 6)
- STAM2 (signal transducing adaptor molecule 2)
- RBPMS (RNA binding protein, mRNA processing factor)
- SEC31A (SEC31 homolog A, COPII component)
- ZC3H7B (zinc finger CCCH-type containing 7B)
- AMACR (alpha-methylacyl-CoA racemase)
- HEBP1 (heme binding protein 1)
- ANO1 (anoctamin 1)
- MIB1 (MIB E3 ubiquitin protein ligase 1)
- RTL1 (retrotransposon Gag like 1)
- WG (Wegener granulomatosis)
- DUX4 (double homeobox 4)
- MTCO2P12 (MT-CO2 pseudogene 12)
- H3P10 (H3 histone pseudogene 10)
